Pyrobaculum neutrophilum V24Sta: curated Gene Ontology annotations
Source: UniProt-GOA
Evidence codes: EXP inferred from experiment; ISS sequence or structural similarity

fructose 1,6-bisphosphate 1-phosphatase activity (molecular function, GO:0042132)
- fbp (Fructose-1,6-bisphosphate aldolase/phosphatase): enables, EXP PMID:20348906; enables, EXP PMID:21983965

fructose-bisphosphate aldolase activity (molecular function, GO:0004332)
- fbp: enables, EXP PMID:21983965; enables, EXP PMID:20348906

ribonucleoside triphosphate phosphatase activity (molecular function, GO:0017111)
- Tneu_1859 (Probable inosine/xanthosine triphosphatase): enables, ISS
